Nociception Expression Targets Signaling
Homo sapiens, Enrichr library Elsevier Pathway Collection

Set type: genes taking part in a curated pathway
Resource: http://www.transgene.ru/disease-pathways/

Genes (143):
ADRA1A, AKT1, ATF1, BDKRB1, BDKRB2, BDNF, BRAF, CAMK4, CAMKK1, CAMKK2, CCL13, CCL14, CCL15, CCL16, CCL2, CCL23, CCL3, CCL4, CCL5, CCL7, CCL8, CCR1, CHRM1, CHRNA4, CHRNA7,
CNR1, CNR2, CREB1, CREBBP, CRH, CRHR1, CRHR2, CXCL10, CXCL11, CXCL8, CXCL9, DRD1, DRD2, DRD5, EP300, FOS, GAB1, GABPA, GABPB1, GAL, GALR1, GALR2, GALR3, GNA11, GNA12,
GNA13, GNA15, GNAI1, GNAI2, GNAI3, GNAO1, GNAQ, GNAS, GRB2, GRIN1, GRIN2A, GRIN2B, GRIN2C, GRIN3A, GRIN3B, HRAS, HRH2, HRH4, HTR1A, HTR1B, HTR1D, HTR1E, HTR1F, HTR5A, HTR7,
ICAM1, IL10, IL16, IL17A, IL1B, IL1RN, IL2, IL4, IL6, ITPR1, JAK1, JAK2, JUN, JUND, MAP2K1, MAP2K2, MAP2K3, MAP2K4, MAP2K6, MAP2K7, MAP3K1, MAPK1, MAPK10, MAPK14, MAPK3,
MAPK8, MAPK9, MAPKAPK2, MAPKAPK3, MMP1, MMP2, MMP9, NFKBIA, NOS2, NPY, NPY1R, NR4A1, NTS, NTSR1, OPRK1, P2RY11, P2RY13, P2RY14, PDPK1, PLCB1, PLCG1, POMC, PTGER2, PTGER3, PTGIR,
PTGS2, PTK2B, RAF1, RAP1A, RASGRF1, RASGRP1, RHOA, RPS6KA5, SHC1, SOS1, SRC, STAT1, STAT3, STAT5A, TAC1, TACR1, TNF, VEGFA
